calcium ion homeostasis
Xenopus laevis, Gene Ontology annotations

Any process involved in the maintenance of an internal steady state of calcium ions within an organism or cell.

Identifier: GO:0055074
Synonyms: regulation of calcium ion concentration
Parent terms: is a monoatomic cation homeostasis; is a inorganic ion homeostasis
Child terms with annotated genes: intracellular calcium ion homeostasis (24)
Aspect: biological process
Evidence codes: IEA electronic annotation

Genes annotated directly: acts upstream of or within, IEA (4):
calb1.L calb1.S wfs1.L wfs1.S

Further genes annotated to more specific terms (24):
- atp2c1.S (ATPase, Ca++ transporting, type 2C, member 1 S homeolog)
- pdzd8.S (PDZ domain containing 8 S homeolog)
- cd40.L (CD40 molecule, TNF receptor superfamily member 5 L homeolog)
- mcub.L (mitochondrial calcium uniporter dominant negative beta subunit L homeolog)
- tmco1.S (transmembrane and coiled-coil domains 1 S homeolog)
- mcub.S (mitochondrial calcium uniporter dominant negative beta subunit S homeolog)
- stim2.S (stromal interaction molecule 2 S homeolog)
- kcnk16.L (potassium channel, two pore domain subfamily K, member 16 L homeolog)
- letm1.S (leucine zipper-EF-hand containing transmembrane protein 1 S homeolog)
- smdt1.S (single-pass membrane protein with aspartate-rich tail 1 S homeolog)
- smdt1.L (single-pass membrane protein with aspartate-rich tail 1 L homeolog)
- mcu.S (mitochondrial calcium uniporter S homeolog)
- ryr3.L (ryanodine receptor 3 L homeolog)
- tnfrsf11a.L (tumor necrosis factor receptor superfamily member 11a L homeolog)
- rgn.L (regucalcin L homeolog)
- atp2c1.L (ATPase, Ca++ transporting, type 2C, member 1 L homeolog)
- casr.S (calcium-sensing receptor S homeolog)
- cd40.S (CD40 molecule, TNF receptor superfamily member 5 S homeolog)
- ryr1.L (ryanodine receptor 1 (skeletal) L homeolog)
- ccdc47.S (coiled-coil domain containing 47 S homeolog)
- ccdc47.L (coiled-coil domain containing 47 L homeolog)
- letm1.L (leucine zipper-EF-hand containing transmembrane protein 1 L homeolog)
- gcm2.S (glial cells missing homolog 2 S homeolog)
- mcu.L (mitochondrial calcium uniporter L homeolog)
